schizozoite
Homo sapiens, Harmonizome dataset TISSUES Text-mining Tissue Protein Expression Evidence Scores

A merozoite prior to schizogony, as in the exoerythrocytic phase of the development of the Plasmodium agent after sporozoite invasion of the hepatocyte and before multiple division. (BRENDA Tissue and Enzyme Source Ontology, BTO_0003593)

Set type: tissue
Association: protein-tissue associations from automated text-mining of biomedical literature
Measurement: association by text-mining

Genes (11):
G6PD, DOHH, MAOA, ARPP21, CYCS, PPIG, ACKR1, ALOX5, CYP2D7, CYP2D6, HSPA4
